Organism: Homo sapiens
Source: DSigDB
Evidence: text mining of abstracts

Genes named with it (1):
- GFAP (glial fibrillary acidic protein): PMID 23406012, 22144329, 22144329, 21290199, 23361961

Compound: gliotoxin
